Organism: Homo sapiens
Source: Probes & Drugs

Targets (22):
- ERN2 (endoplasmic reticulum to nucleus signaling 2): inhibitor; biochemical pActivity 5.84
- ROCK1 (Rho associated coiled-coil containing protein kinase 1): biochemical pActivity 5.1
- PYGL (glycogen phosphorylase L): inhibitor; biochemical pActivity 5.69
- EPHA1 (EPH receptor A1): inhibitor; biochemical pActivity 6.07
- MELK (maternal embryonic leucine zipper kinase): inhibitor; biochemical pActivity 5.79
- AURKB (aurora kinase B): inhibitor; biochemical pActivity 5.5
- DCTPP1 (dCTP pyrophosphatase 1): inhibitor; biochemical pActivity 5.72
- ERBB3 (erb-b2 receptor tyrosine kinase 3): inhibitor; biochemical pActivity 5.87
- AURKA (aurora kinase A): inhibitor; biochemical pActivity 5.0
- PDK1 (pyruvate dehydrogenase kinase 1): biochemical pActivity 8.3
- EPHB6 (EPH receptor B6): inhibitor; biochemical pActivity 5.73
- PIK3CG (phosphatidylinositol-4,5-bisphosphate 3-kinase catalytic subunit gamma): biochemical pActivity 4.6
- AKT2 (AKT serine/threonine kinase 2): inhibitor; biochemical pActivity 5.8
- TTN (titin): inhibitor; biochemical pActivity 6.02
- RIOK2 (RIO kinase 2): inhibitor; biochemical pActivity 5.68
- CDK17 (cyclin dependent kinase 17): inhibitor; biochemical pActivity 5.67
- PDGFRB (platelet derived growth factor receptor beta): inhibitor; biochemical pActivity 5.71
- COQ8A (coenzyme Q8A): inhibitor; biochemical pActivity 5.93
- PDPK1 (3-phosphoinositide dependent protein kinase 1): inhibitor; biochemical pActivity 8.6; cellular pActivity 6.95
- JAK2 (Janus kinase 2): inhibitor; biochemical pActivity 6.33
- CIT (citron rho-interacting serine/threonine kinase): inhibitor; biochemical pActivity 5.84
- IGF1R (insulin like growth factor 1 receptor): inhibitor; biochemical pActivity 5.63

Compound: GSK2334470
